Organism: Homo sapiens
Source: ChEA3 tissue library, osteoblast
Content: genes co-expressed with the factor in samples of this tissue

Co-expressed genes (300):
AC092881.1, AC000367.1, ZNF805, KIAA0825, ANKRD36C, KLHL11, RNF169, SMG1P3, GDAP2, ZBED6, RP11-484L7.2, ATL3, BIRC6, SMG1P1, CCDC7, ZNF782, SHOC1, RICTOR, GCSAML, ERCC6L2, BRWD1, DSE, TIGD1, KDM5A, KCNJ13,
MAPK9, RP11-453N18.1, TCP11L2, TAS2R30, AP000769.1, ZNF460, ANKRD36, CTD-2008O4.1, HSBP1P1, RP11-277I20.2, RP11-124L9.1, H4C4, RP4-777G9.1, RALGAPA1P1, RP11-81B10.2, NFU1P2, HLA-Z, TRAPPC2P2, ELOBP4, ZSCAN31, SNRPGP18, RP11-410C4.2, HSPD1P11, RAB37, RP11-272L13.4,
H2AC21, RP11-170N16.2, TECRL, TMEM14EP, CHCHD4P5, RP11-176H8.1, RPL18P10, HLA-DPB2, RPS3AP42, AP000857.2, CCDC171, RP11-21M7.2, AC004945.1, TNPO1P1, TBL1XR1, PHB1P2, OR3D1P, SLC25A47P1, RPS26P5, AC083875.2, B3GAT1, SHPRH, NBAS, AC005086.3, HIPK3,
SLC30A7, MTRNR2L10, TAS2R9, MGA, RP11-3K24.3, RIMBP3C, ZNF451, VNN3P, RPL36AP48, ILF2P1, PRDM5, STON2, MARK2P8, RP11-144O23.22, AL358113.1, ZNF141, H2AC4, VPS13C, ZBTB20, GPR22, ZNF652, AC093084.1, N4BP2, ANKAR, RPS16P5,
RTL1, APOBEC4, H4C5, LRBA, RP11-393I2.2, EIF4E2P1, OMG, RP11-5N19.3, H4C6, H1-5, UHRF2P1, ZNF772, BLID, PLCG2, ZNF490, PRR13P1, RP11-673D15.7, RP11-201O14.1, H4C2, DENND4C, RSU1P3, RLIM, CTB-159G17.4, POMK, DUTP7,
RP11-613M10.8, MTRNR2L13, RP11-420B22.2, RP11-666A8.11, RP11-43D4.2, RP11-317B17.4, H2BC3, GPR137C, OR7E13P, ZNF442, FRS2, H2AC20, RP1-102G20.4, RBM15, ANGPTL3, AC004076.9, CTC-527H23.1, H2BC13, OR7E2P, CTB-20D2.1, H1-4, APLF, AC016549.1, BMS1P22, RP11-768G7.1,
PALS2, HERC1, TTC34, SLCO4C1, RP11-795J1.2, TULP4, H2BC10, ADGB, RP11-430H12.2, NIP7P3, CFL1P3, MKRN5P, RP13-461N9.2, GGNBP1, ZNF586, RP1-27C22.1, H4C16, BLTP1, ZNF415P1, RP11-162A12.3, SMG1P4, SNX2P2, H2AC15, KLHL24, RP1-34B20.21,
IPO8P1, FAM133CP, IL7, RIMKLBP2, SUMO2P14, RP11-532F6.2, DYNC2H1, ZSCAN23, RP11-2J18.1, ANAPC10P1, LARP4P, POU5F2, MTRNR2L12, AC069063.2, PARGP1, FAM204CP, MTRNR2L1, HAPSTR1, SPATA31G1, DYNAP, RP11-631M6.3, RP11-8L18.3, CSPG4P11, PAPOLG, H2AC17,
ATM, TRAJ5, AC007327.6, RP11-19G24.2, ZNF717, RP11-673D15.8, DMXL1, RP11-157K17.5, RP11-272L13.2, SETX, PCDHGB9P, MIB1, RO60, EVI2A, SNX13, H4C3, KRT18P31, AC074375.1, RP11-307N16.6, ANKRD44, RP4-728D4.3, TMEM33, KATNBL1P2, TRIM17, CAND1,
H2AC12, ANKRD30BL, RP11-454F8.2, FAM151B, BICC1, LHFPL5, ACAP2, RP3-453I5.2, BMS1P7, CTD-2381F24.1, RP11-767L7.2, RP11-475D10.5, AC096921.2, OR12D3, PCNAP1, CCDC144CP, METTL25, UBR5, ATAD2B, HNRNPA1P68, RP11-424M22.1, DNAH7, FNIP1, RP11-193I22.2, RPL21P23,
RPL17P17, TRPM7, RP5-916O11.3, DAOA, RP11-180I4.1, TAS2R13, RP11-211A18.1, KRT18P12, H2AC14, LRRTM2, CBX5P1, RB1CC1, DST, WASHC4, ANKRD36B, USP9X, CTD-2339M3.1, TBCAP2, GNG10P1, MTRNR2L8, RP11-1264N5.1, ATG2B, ARHGAP12, RP11-486G15.1, PRDX2P3,
RP11-320P11.1, RP11-322D14.1, B3GALNT1P1, ZFX, CPLANE1, ICA1L, TAS2R31, MCM9, RP11-680L20.1, ZNF121, RPS4XP5, LINGO3, RPS26P21, KANSL1L, RP11-288K12.1, RP11-351O1.4, PDSS1P1, ZNF587B, PPP1R17, DDX3P2, COX6CP15, TMEM135, DIP2C-AS1, RP11-603K19.1, EPC1

Transcription factor: ZNF484 (zinc finger protein 484)
